# pervasive developmental disorder

Organism: Rattus norvegicus
Source: Rat Genome Database disease ontology annotations
Further genes annotated only to more specific terms: 1423
Evidence codes: ISO sequence orthology

A developmental disorder of mental health that refers to a group of five disorders characterized by impairments in socialization and communication, as well as restricted interests and repetitive behaviors.

Genes annotated directly (7):
- Drd4 (dopamine receptor D4): ISO from CTD PMID:20731709; ISO PMID:21906006
- Drd5 (dopamine receptor D5): ISO PMID:21906006
- Helz (helicase with zinc finger): ISO from ClinVar PMID:25741868
- Mast3 (microtubule associated serine/threonine kinase 3): ISO from ClinVar PMID:25741868
- Mecp2 (methyl CpG binding protein 2): ISO from CTD PMID:22231481
- Mrtfb (myocardin related transcription factor B): ISO from CTD PMID:20442744
- Sptbn1 (spectrin, beta, non-erythrocytic 1): ISO from ClinVar PMID:25741868

Identifier: DOID:0060040
Synonyms: pervasive child development disorders; pervasive development disorder; pervasive development disorders
Parent terms: is a developmental disorder of mental health; is a Neurodevelopmental Disorders
Child terms with annotated genes: autism spectrum disorder (1422); congenital variant of Rett syndrome (4); Rett syndrome (15)
